# Lymphoma_Staege08_50genes_UpRegulated_chemoResistant

Organism: Homo sapiens
Source: GeneSigDB
Tissue: Lymphoma
Study organism: Human
Platform: affy_U133A
Source paper: PMID 18400362, Figure4a1

Figure 4a. Identification of differentially expressed genes between L-1236 cells and L-540 cells. DNA-microarray data from L-1236 cells and L-540 cells (two independent experiments) were analyzed by gene set enrichment analysis (GSEA). The top 50 up- and downregulated genes are presented. Up-Regulated Genes

Genes (41):
- LTA (lymphotoxin alpha)
- BEX3 (brain expressed X-linked 3)
- TRIM15 (tripartite motif containing 15)
- WWTR1 (WW domain containing transcription regulator 1)
- XK (X-linked Kx blood group antigen, Kell and VPS13A binding protein)
- IL5RA (interleukin 5 receptor subunit alpha)
- TBXT (T-box transcription factor T)
- SMPX (small muscle protein X-linked)
- GAMT (guanidinoacetate N-methyltransferase)
- TBC1D13 (TBC1 domain family member 13)
- HEBP1 (heme binding protein 1)
- FADS3 (fatty acid desaturase 3)
- GAB2 (GRB2 associated binding protein 2)
- NID2 (nidogen 2)
- CD44 (CD44 molecule (IN blood group))
- CCL2 (C-C motif chemokine ligand 2)
- JAG2 (jagged canonical Notch ligand 2)
- MARCKS (myristoylated alanine rich protein kinase C substrate)
- BASP1 (brain abundant membrane attached signal protein 1)
- CHST7 (carbohydrate sulfotransferase 7)
- FCER1A (Fc epsilon receptor Ia)
- IL13RA1 (interleukin 13 receptor subunit alpha 1)
- CDKN2A (cyclin dependent kinase inhibitor 2A)
- SORL1 (sortilin related receptor 1)
- EDDM3B (epididymal protein 3B)
- ISLR (immunoglobulin superfamily containing leucine rich repeat)
- GSTM1 (glutathione S-transferase mu 1)
- FOXD1 (forkhead box D1)
- RRAGD (Ras related GTP binding D)
- ALOX15 (arachidonate 15-lipoxygenase)
- CEP15 (centrosomal protein 15)
- LEF1 (lymphoid enhancer binding factor 1)
- AC024270.1
- NDST4 (N-deacetylase and N-sulfotransferase 4)
- HSPB1 (heat shock protein family B (small) member 1)
- CACNA1D (calcium voltage-gated channel subunit alpha1 D)
- PRAME (PRAME nuclear receptor transcriptional regulator)
- MARCO (macrophage receptor with collagenous structure)
- AKAP12 (A-kinase anchoring protein 12)
- FCER2 (Fc epsilon receptor II)
- EPHB1 (EPH receptor B1)
